Organism: Mus musculus
Source: miEAA, miRTarBase mature

microRNAs (1):
- mmu-miR-3065-5p

microRNA set: Foxa1
